Organism: Homo sapiens
Source: CellMarker 2.0
Tissue: Peripheral blood
Condition: Acute Myeloid Leukemia

Marker genes (2):
- CD34 (CD34 molecule): experiment (PMID 33594052)
- CD38 (CD38 molecule): experiment (PMID 33594052)

Cell type: Hematopoietic progenitor cell, Peripheral blood, Acute Myeloid Leukemia
Cell Ontology: CL:0002031
Papers: Biological and therapeutic implications of a unique subtype of NPM1 mutated AML. Nature communications 2021 (PMID 33594052)
